Organism: Homo sapiens
Source: Enrichr library Orphanet Augmented 2021
Set type: genes associated with a disease
Resource: http://www.orphadata.org/

Genes (104):
AARSD1, ABCF2, ACTL6A, ADSL, AHSA1, AIMP2, ALKBH2, APTX, BCS1L, BNIP1, C1QBP, CCT8, CIAPIN1, DAP3, DDX56, DPH2, DRG1, EBNA1BP2, EFTUD2, EIF2B1, EIF2B2, EIF2B3, EIF2B4, EIF2B5, EIF2S1,
EIF3I, EIF3M, ELP6, EXOSC7, FARSB, GPN1, GTPBP4, HARS1, HAX1, IDH3B, ILF2, IMMT, IMP4, KARS1, METTL1, MRM2, MRM3, MRPL11, MRPL16, MRPL21, MRPL27, MRPL37, MRPL46, MRPL58, MRPL9,
MRPS15, MRPS16, MRPS18B, MRPS7, MRTO4, NDUFS3, NGDN, NHP2, NOP16, NOP56, NR2C2AP, PA2G4, PDCD5, PMPCA, POLR1C, POP5, PPIH, PRPF4, PSMA5, PSMB1, PSMB2, PSMB7, PSMC2, PSMC3, PSMC4,
PSMC5, PSMD11, PSMD13, PSMD4, PSMD8, PWP1, RAE1, RAN, RPF2, RPP40, RRP9, SAAL1, SAMM50, SF3A3, SNRPA1, SNRPC, SNRPD2, SNRPD3, SNRPF, SSBP1, STOML2, TIMM10, TIMM23, TSFM, TTC4,
TUFM, UTP4, WDR77, ZC3HC1

Set: Congenital or early infantile CACH syndrome ORPHA:157713
